microRNA: hsa-miR-636
Species: Homo sapiens
Database: DIANA-TarBase v9

Targets supported by Chimeric fragments (1):
RIMKLB

Targets supported by HITS-CLIP (13):
DDX6, EIF2S2, ENSG00000282218, GLI3, HIPK1, KAT8, LARP4, NCOA6, PLRG1, PTPRZ1, SLC6A6, SPECC1L, UNC5D

Targets supported by PAR-CLIP (303):
MACF1, AKIRIN1, NHSL3, PTDSS1, SH3BP4, PERP, ZNF644, TLE3, NHLRC2, SCP2, STK35, TRMT1, DESI2, KLHL15, EEF2, ATRN, ZKSCAN1, BAZ1A, KIRREL1, C5orf15, HR, LDHB, SACK1D, CCNI, MGAT4B,
SUPT16H, SLC38A1, TNFAIP3, AHI1, USP54, RBL1, SMPD3, ENSG00000263020, MCM8, ZBTB4, PLAU, PABPC1, CDK18, GRINA, PRDX4, BEND3, CLPTM1, DDIT4, WASF2, CASP4, HNRNPR, MCMBP, PDE12, KLHL28, RPS16,
PTCH2, DST, H1-0, BAZ1B, NDUFS2, KMT2D, VEGFA, FAM111A, ITGA2, COPS2, BCAR3, GABARAP, EPHA7, CLUH, VAT1, MARCKS, CLN8, SAR1A, PYCR1, PLD3, ARCN1, TMEM182, PTPRK, TMED5, MAST4,
FZD4, MTCL2, GNAS, CLTB, SCAF11, PRRC2B, SSR1, PPP3CB, SEMA4C, GPBP1L1, ACSBG1, ADCY1, DHX15, STK4, EIF3C, SAP130, ASH2L, PRPF3, ADNP, EXT2, EP300, IL6, MYBL2, IFI30, TSPYL1,
USP36, ATP1A1, NUP153, FOXN2, SERPINB5, PATL1, ANKRD11, BTF3L4, RYR2, ATP2C2, MT-ATP6, MYO9B, MIDN, SUZ12, ASPM, ADD1, MYH9, TRIM9, NCOR2, IRS1, DCAF10, LRR1, CSNK1A1, OSBP, LIF,
INF2, NUCLEOLIN, NOTCH2, DYNC1H1, UBN2, KMT2C, SOX4, BAZ2B, SUGP2, TOP1, USP9X, SNTB2, SSBP1, MACO1, OTUD4, CHMP2B, PPP1CC, SETD7, TXNDC11, OXSR1, GOLGB1, TIMP2, SEC23IP, CHERP, GPRC5B,
BRD4, FAM217B, ALG8, FLNB, ITPRID2, TXLNG, PRRC2A, MUC5B, SCARB1, CDKN1B, PCNX3, FOXM1, CDCP1, ZNF280C, CMSS1, RPS11, FADS2, MCRS1, THBS1, KLF10, MIGA1, ZCCHC10, WAC, NIPBL, COG1,
GSK3A, PRRC2C, NOL6, DPP9, FNBP4, RPS6KA4, RPS24, SETD1B, CCNT1, FAT1, RPS5, MPV17L2, LRFN4, AKAP12, PALS1, OSBPL10, LUC7L3, ZSWIM8, HNRNPA3, COL6A1, LMNB1, TTC3, H2BC5, RPL37A, GPI,
VIM, PHC3, SENP3, NACA, SLC4A7, STMN1, RAB18, TM9SF2, PI4KB, ASAP1, DCBLD1, CACHD1, MSL2, CAV2, ANO1, COX7B, PRPF8, WBP1, KDM1A, CLPP, HUWE1, AFF4, KBTBD2, CCT4, GRK2,
ACACA, EP400, SUPT6H, HECTD1, ARL6IP1, ACTN4, TRAPPC10, NPLOC4, SPIN1, MOB1B, FTH1, MSN, AHSA1, CIT, PXDN, RCOR1, GPR63, PGRMC2, FN1, RC3H2, SETD2, TMED7, SERPINH1, TCF3, MANBAL,
LOC128125822, C8orf76, LRRC8D, ZBED6, BCL11A, PPP1CB, TACO1, SRPK1, CCNB1, SLC44A2, TBC1D12, STX11, NELFCD, CHAF1A, LARP4B, FARP1, VLDLR, ETNK1, CHEK1, SSU72, SHLD3, EDRF1, HCFC1, PEG10, CSTB,
GABRB3, UBE2D1, UBAP2L, SRRM2, VPS25, RAB10, BANF1, ABL2, GHITM, ZMAT3, SPRYD4, C12orf76, IFNGR2, ASNS, SF3B2, MYLIP, EIF4A1, MBNL1, HNRNPDL, ATP2A2, SPTBN1, INO80, CHMP4B, POC1B-GALNT4, USP34,
ACTB, DEK, HIST1H3B
